Organism: Homo sapiens
Source: miEAA, miRWalk GO mature

microRNAs (37):
- hsa-let-7b-5p
- hsa-let-7c
- hsa-let-7c-5p
- hsa-let-7d-5p
- hsa-miR-1-3p
- hsa-miR-101-3p
- hsa-miR-1226-3p
- hsa-miR-124-3p
- hsa-miR-128-3p
- hsa-miR-138-5p
- hsa-miR-140-5p
- hsa-miR-142-3p
- hsa-miR-145-5p
- hsa-miR-148b-3p
- hsa-miR-155-5p
- hsa-miR-16-2-3p
- hsa-miR-181a-5p
- hsa-miR-182-5p
- hsa-miR-199a-5p
- hsa-miR-200a-3p
- hsa-miR-203a-3p
- hsa-miR-204-5p
- hsa-miR-214-3p
- hsa-miR-221-3p
- hsa-miR-26b-5p
- hsa-miR-30a-5p
- hsa-miR-320c
- hsa-miR-331-3p
- hsa-miR-335-5p
- hsa-miR-33a-5p
- hsa-miR-34a-5p
- hsa-miR-532-3p
- hsa-miR-545-3p
- hsa-miR-630
- hsa-miR-744-5p
- hsa-miR-9-5p
- hsa-miR-98-5p

microRNA set: GO0032331 negative regulation of chondrocyte differentiation
